Organism: Rattus norvegicus
Source: miEAA, miRWalk GO mature

microRNAs (1):
- rno-miR-34a-5p

microRNA set: GO0060317 cardiac epithelial to mesenchymal transition
